# kidney papillary hypoplasia

Organism: Mus musculus
Source: Mouse Genome Informatics, Mammalian Phenotype annotations of single-gene genotypes

decrease in the number of normal cells in normal arrangement in the kidney papilla, typically resulting in decreased size

Genes whose perturbation gives this phenotype (5):
- Adamts1 (ADAM metallopeptidase with thrombospondin type 1 motif 1): Adamts1<tm1Hku>/Adamts1<tm1Hku> PMID:10811842
- Agt (angiotensinogen): Agt<tm1Ii>/Agt<tm1Ii> PMID:8675666
- Crim1 (cysteine rich transmembrane BMP regulator 1): Crim1<Gt(KST264)Byg>/Crim1<Gt(KST264)Byg> PMID:22488641
- Fgf7 (fibroblast growth factor 7): Fgf7<tm1Efu>/Fgf7<tm1Efu> PMID:9876183
- Ren1 (renin 1 structural): Ren1<tm1Tkh>/Ren1<tm1Tkh> PMID:15563565

Identifier: MP:0011565
Synonyms: hypoplastic kidney papilla; renal papillary hypoplasia
Parent terms: is a abnormal kidney papilla morphology
